ERK1 - ERK2 MAPK cascade WP402
Danio rerio, FishEnrichr library WikiPathways 2018

Set type: genes taking part in a curated pathway

Genes (91):
- araf (A-Raf proto-oncogene, serine/threonine kinase)
- atf1 (activating transcription factor 1)
- atf3 (activating transcription factor 3)
- atf4a (activating transcription factor 4a)
- atf7a (activating transcription factor 7a)
- badb (BCL2 associated agonist of cell death b)
- cryaba (crystallin, alpha B, a)
- egf (epidermal growth factor)
- eif4ea (eukaryotic translation initiation factor 4ea)
- elk3 (ETS transcription factor ELK3)
- elk4 (ETS transcription factor ELK4)
- esr1 (estrogen receptor 1)
- etv5b (ETS variant transcription factor 5b)
- fgf11a (fibroblast growth factor 11a)
- fgf13a (fibroblast growth factor 13a)
- fgf13b (fibroblast growth factor 13b)
- fgf14 (fibroblast growth factor 14)
- fgf16 (fibroblast growth factor 16)
- fgf17 (fibroblast growth factor 17)
- fgf19 (fibroblast growth factor 19)
- fgf1a (fibroblast growth factor 1a)
- fgf2 (fibroblast growth factor 2)
- fgf22 (fibroblast growth factor 22)
- fgf23 (fibroblast growth factor 23)
- fgf24 (fibroblast growth factor 24)
- fgf3 (fibroblast growth factor 3)
- fgf5 (fibroblast growth factor 5)
- fgf6a (fibroblast growth factor 6a)
- fgf7 (fibroblast growth factor 7)
- fgf8a (fibroblast growth factor 8a)
- fgf8b (fibroblast growth factor 8b)
- fgfr1a (fibroblast growth factor receptor 1a)
- fgfr1op2 (FGFR1 oncogene partner 2)
- fgfr2 (fibroblast growth factor receptor 2)
- fgfr3 (fibroblast growth factor receptor 3)
- fgfrl1a (fibroblast growth factor receptor like 1a)
- fgfrl1b (fibroblast growth factor receptor like 1b)
- fosab (Fos proto-oncogene, AP-1 transcription factor subunit b)
- grb2b (growth factor receptor bound protein 2b)
- hgfa (hepatocyte growth factor a)
- igf1 (insulin like growth factor 1)
- igf1ra (insulin like growth factor 1a receptor)
- igf1rb (insulin like growth factor 1b receptor)
- igf2a (insulin like growth factor 2a)
- igf2r (insulin like growth factor 2 receptor)
- junba (JunB proto-oncogene, AP-1 transcription factor subunit a)
- junbb (JunB proto-oncogene, AP-1 transcription factor subunit b)
- kdr (kinase insert domain receptor (a type III receptor tyrosine kinase))
- map2k1 (mitogen-activated protein kinase kinase 1)
- map3k5 (mitogen-activated protein kinase kinase kinase 5)
- map3k7 (mitogen-activated protein kinase kinase kinase 7)
- map3k8 (mitogen-activated protein kinase kinase kinase 8)
- map4k2 (mitogen-activated protein kinase kinase kinase kinase 2)
- map4k5 (mitogen-activated protein kinase kinase kinase kinase 5)
- mapk1 (mitogen-activated protein kinase 1)
- mapk14a (mitogen-activated protein kinase 14a)
- mapk14b (mitogen-activated protein kinase 14b)
- mapk3 (mitogen-activated protein kinase 3)
- mapk4 (mitogen-activated protein kinase 4)
- mapk6 (mitogen-activated protein kinase 6)
- mapk7 (mitogen-activated protein kinase 7)
- mapk8b (mitogen-activated protein kinase 8b)
- mapkapk2a (MAPK activated protein kinase 2a)
- mapkapk5 (MAPK activated protein kinase 5)
- max (myc associated factor X)
- mbpa (myelin basic protein a)
- myca (MYC proto-oncogene, bHLH transcription factor a)
- mycb (MYC proto-oncogene, bHLH transcription factor b)
- mycla (MYCL proto-oncogene, bHLH transcription factor a)
- mycn (MYCN proto-oncogene, bHLH transcription factor)
- nr2f5 (nuclear receptor subfamily 2, group F, member 5)
- nras (NRAS proto-oncogene, GTPase)
- pdgfaa (platelet-derived growth factor alpha polypeptide a)
- pla2g4aa (phospholipase A2, group IVAa (cytosolic, calcium-dependent))
- rap1aa (RAP1A, member of RAS oncogene family a)
- rps6ka3a (ribosomal protein S6 kinase A3a)
- rps6kal (ribosomal protein S6 kinase a, like)
- rras2 (RAS related 2)
- sh3gl2a (SH3 domain containing GRB2 like 2a, endophilin A1)
- sh3gl3b (SH3-domain GRB2-like 3b)
- sh3glb1b (SH3-domain GRB2-like endophilin B1b)
- sh3glb2b (SH3-domain GRB2-like endophilin B2b)
- shcbp1 (SHC SH2-domain binding protein 1)
- srfa (serum response factor a)
- tbxta (T-box transcription factor Ta)
- tgfb2 (transforming growth factor, beta 2)
- tgfb3 (transforming growth factor, beta 3)
- tgfbr2b (transforming growth factor beta receptor 2b)
- th (tyrosine hydroxylase)
- vegfaa (vascular endothelial growth factor Aa)
- zgc:55558 (zgc:55558)
